superpathway of ubiquinol-6 biosynthesis
Saccharomyces cerevisiae, YeastCyc, ConsensusPathDB

Genes (6):
ARH1 COQ6 COQ5 COQ2 COQ3 CAT5
